# resistance to chemicals: normal ((4-chloro-2-methylphenoxy)acetic acid)

Organism: Saccharomyces cerevisiae S288C
Source: Saccharomyces Genome Database phenotype annotations

Genes whose perturbation gives this phenotype (1):
- PDR3 (drug-responsive transcription factor PDR3): null, classical genetics PMID:11906193

Parent terms: is a resistance to chemicals: normal
